GO term: extrinsic component of phagophore assembly site membrane
Species: Schizosaccharomyces pombe
Database: Gene Ontology annotations
Description: The component of the phagophore assembly site membrane consisting of gene products and protein complexes that are loosely bound to one of its surfaces, but not integrated into the hydrophobic region.
Identifier: GO:0097632
Synonyms: extrinsic to phagophore assembly site membrane
Parent terms: is a extrinsic component of organelle membrane; part of phagophore assembly site membrane
Aspect: cellular component
Evidence codes: IBA biological aspect of ancestor

Genes annotated directly (1):
- atg14 (protein Atg14): is active in, IBA
